GO term: negative regulation of muscle cell differentiation
Species: Rattus norvegicus
Database: Gene Ontology annotations
Description: Any process that stops, prevents, or reduces the frequency, rate or extent of muscle cell differentiation.
Identifier: GO:0051148
Synonyms: down regulation of muscle cell differentiation; down-regulation of muscle cell differentiation; downregulation of muscle cell differentiation
Parent terms: is a negative regulation of cell differentiation; is a regulation of muscle cell differentiation
Regulates: negatively regulates muscle cell differentiation
Child terms with annotated genes: negative regulation of smooth muscle cell differentiation (23); negative regulation of striated muscle cell differentiation (45)
Aspect: biological process
Evidence codes: ISO sequence orthology; ISS sequence or structural similarity

Genes annotated directly (3):
- Igf2 (insulin-like growth factor 2): involved in, ISS; ISO
- Ptbp1 (polypyrimidine tract binding protein 1): involved in, ISS; ISO
- Tnpo2 (transportin 2): acts upstream of or within, ISO

Genes annotated directly: involved in, ISO (5):
- Tcf23 (transcription factor 23)
- Zbed6 (zinc finger, BED-type containing 6)
- Ehmt1 (euchromatic histone lysine methyltransferase 1)
- Prdm16 (PR/SET domain 16)
- Id2 (inhibitor of DNA binding 2)

Further genes annotated to more specific terms (68):
- Akap1 (A-kinase anchoring protein 1)
- Ankrd17 (ankyrin repeat domain 17)
- Ankrd2 (ankyrin repeat domain 2)
- Bdnf (brain-derived neurotrophic factor)
- Bhlha15 (basic helix-loop-helix family, member a15)
- Bhlhe41 (basic helix-loop-helix family, member e41)
- Bmp2 (bone morphogenetic protein 2)
- Cav3 (caveolin 3)
- Ccn3 (cellular communication network factor 3)
- Ccnd2 (cyclin D2)
- Csf1r (colony stimulating factor 1 receptor)
- Ctdp1 (CTD phosphatase subunit 1)
- Daxx (death-domain associated protein)
- Dkk1 (dickkopf WNT signaling pathway inhibitor 1)
- Dll1 (delta like canonical Notch ligand 1)
- Dnmt1 (DNA methyltransferase 1)
- Ereg (epiregulin)
- Ezh2 (enhancer of zeste 2 polycomb repressive complex 2 subunit)
- Fgf9 (fibroblast growth factor 9)
- Foxo4 (forkhead box O4)
- Foxp1 (forkhead box P1)
- Frs2 (fibroblast growth factor receptor substrate 2)
- Fzd7 (frizzled class receptor 7)
- G6pd (glucose-6-phosphate dehydrogenase)
- Gsk3a (glycogen synthase kinase 3 alpha)
- Hdac3 (histone deacetylase 3)
- Hdac4 (histone deacetylase 4)
- Hdac5 (histone deacetylase 5)
- Hey1 (hes-related family bHLH transcription factor with YRPW motif 1)
- Hey2 (hes-related family bHLH transcription factor with YRPW motif 2)
- Mecp2 (methyl CpG binding protein 2)
- Med28 (mediator complex subunit 28)
- Mir100 (microRNA 100)
- Mir15b (microRNA 15b)
- Mir21 (microRNA 21)
- Mir221 (microRNA 221)
- Mir26a1 (microRNA 26a-1)
- Mir451a (microRNA 451a)
- Msx1 (msh homeobox 1)
- Myocd (myocardin)
- Nfatc1 (nuclear factor of activated T-cells 1)
- Nfatc2 (nuclear factor of activated T-cells 2)
- Nfatc3 (nuclear factor of activated T-cells 3)
- Nkx2-5 (NK2 homeobox 5)
- Notch1 (notch receptor 1)
- Pak1 (p21 (RAC1) activated kinase 1)
- Pdcd4 (programmed cell death 4)
- Pdgfb (platelet derived growth factor subunit B)
- Pi16 (peptidase inhibitor 16)
- Plpp7 (phospholipid phosphatase 7 (inactive))
- Ppara (peroxisome proliferator activated receptor alpha)
- Prdm6 (PR/SET domain 6)
- Rbm10 (RNA binding motif protein 10)
- Rbpms2 (RNA binding protein, mRNA processing factor 2)
- Rcan1 (regulator of calcineurin 1)
- Rgs2 (regulator of G-protein signaling 2)
- Rgs4 (regulator of G-protein signaling 4)
- Rpl3l (ribosomal protein L3-like)
- Shh (sonic hedgehog signaling molecule)
- Smad4 (SMAD family member 4)
- Sox6 (SRY-box transcription factor 6)
- Tmem119 (transmembrane protein 119)
- Tomm70 (translocase of outer mitochondrial membrane 70)
- Trim72 (tripartite motif containing 72)
- Xbp1 (X-box binding protein 1)
- Ybx1 (Y box binding protein 1)
- Yy1 (YY1 transcription factor)
- Zfp418 (zinc finger protein 418)
